# 16899777-supp2

Organism: Homo sapiens
Source: Harmonizome dataset GeneSigDB Published Gene Signatures
Set type: PubMedID
Association: gene-PubMedID associations by PubMedID of publication reporting gene signature
Measurement: association by data aggregation

Genes (42):
- ABCF1 (ATP binding cassette subfamily F member 1)
- ABHD5 (abhydrolase domain containing 5, lysophosphatidic acid acyltransferase)
- ACSL6 (acyl-CoA synthetase long chain family member 6)
- ACTL6A (actin like 6A)
- AMPD2 (adenosine monophosphate deaminase 2)
- ATN1 (atrophin 1)
- BCL7A (BAF chromatin remodeling complex subunit BCL7A)
- CAMK4 (calcium/calmodulin dependent protein kinase IV)
- CCDC28A (coiled-coil domain containing 28A)
- CD59 (CD59 molecule (CD59 blood group))
- CHD4 (chromodomain helicase DNA binding protein 4)
- CPE (carboxypeptidase E)
- CSH1 (chorionic somatomammotropin hormone 1)
- CYP2C9 (cytochrome P450 family 2 subfamily C member 9)
- CYP3A43 (cytochrome P450 family 3 subfamily A member 43)
- DNAJA1 (DnaJ heat shock protein family (Hsp40) member A1)
- EPOR (erythropoietin receptor)
- FZD2 (frizzled class receptor 2)
- GAA (alpha glucosidase)
- GNAS (GNAS complex locus)
- INSIG1 (insulin induced gene 1)
- IPO7 (importin 7)
- KIR2DL1 (killer cell immunoglobulin like receptor, two Ig domains and long cytoplasmic tail 1)
- MFHAS1 (multifunctional ROCO family signaling regulator 1)
- MSX2 (msh homeobox 2)
- MUC1 (mucin 1, cell surface associated)
- NDP (norrin cystine knot growth factor NDP)
- NMT1 (N-myristoyltransferase 1)
- NPEPPS (aminopeptidase puromycin sensitive)
- NRP2 (neuropilin 2)
- NUDT4 (nudix hydrolase 4)
- OVOL2 (ovo like zinc finger 2)
- PGRMC1 (progesterone receptor membrane component 1)
- PRP4K (pre-mRNA processing factor kinase PRP4K)
- PYGB (glycogen phosphorylase B)
- RPLP0 (ribosomal protein lateral stalk subunit P0)
- SCAMP4 (secretory carrier membrane protein 4)
- SSB (small RNA binding exonuclease protection factor La)
- SSX2IP (SSX family member 2 interacting protein)
- UPF1 (UPF1 RNA helicase and ATPase)
- VRK1 (VRK serine/threonine kinase 1)
- YLPM1 (YLP motif containing 1)

Study: PMID:16899777
Link: http://genesigdb.org/genesigdb/signaturedetail.jsp?signatureId=16899777-supp2
